Organism: Danio rerio
Source: Gene Ontology annotations
Aspect: biological process
Evidence codes: IBA biological aspect of ancestor; IEA electronic annotation

Genes annotated directly (1):
- pisd (phosphatidylserine decarboxylase): involved in, IEA

Genes annotated directly: involved in, IBA (4):
chka, etnk1, selenoi, cept1a

GO term: phosphatidylethanolamine biosynthetic process
The chemical reactions and pathways resulting in the formation of phosphatidylethanolamine, any of a class of glycerophospholipids in which a phosphatidyl group is esterified to the hydroxyl group of ethanolamine.
Identifier: GO:0006646
Synonyms: phosphatidylethanolamine anabolism; phosphatidylethanolamine biosynthesis; phosphatidylethanolamine formation; phosphatidylethanolamine synthesis
Parent terms: is a phosphatidylethanolamine metabolic process; is a glycerophospholipid biosynthetic process
